Set: tracheal outgrowth, open tracheal system (GO:0007426)
Species: Drosophila melanogaster
Database: FlyEnrichr library GO Biological Process 2018
Set type: genes annotated to a Gene Ontology biological process

Genes (25):
unpg, ksr, aft, stumps, btl, RasGAP1, mew, bnl, pnt, if, Mmp2, mys, ttk, Rac2, robo2, rib, Timp, Ras85D, cnk, grh, sty, Sos, lolal, Rac1, Shc
